Organism: Saccharomyces cerevisiae S288C
Source: Alliance of Genome Resources disease annotations
Evidence codes: IEA electronic annotation

Associated genes (1):
- BRF1 (transcription factor TFIIIB subunit BRF1): implicated via orthology, IEA based on Brf1 (Rno)

Further genes annotated to more specific terms (4):
AAH1, BET1, SFT1, TDA1

Disease: fibroma
A connective tissue benign neoplasm composed of fibrous or connective tissues that derives from mesenchymal tissue.
Identifier: DOID:0050871
Synonyms: fibromas; fibromatoses; fibromatosis; Fibromyxoma; fibromyxomas; myxofibroma
Parent terms: is a connective tissue benign neoplasm; is a Fibrous Tissue Neoplasms
Child terms with annotated genes: uterine fibroid (4)
